# Alzheimer's disease (late onset)

Organism: Homo sapiens
Source: Harmonizome dataset GWAS Catalog SNP-Phenotype Associations
Set type: phenotype
Association: gene-phenotype associations by manual GWAS curation
Measurement: genetic association by data aggregation from genome-wide association and other genetic association studies

disease cluster belonging to disease group neurological (Genetic Association Database)

Genes (34):
- APOC1 (apolipoprotein C1)
- NECTIN2 (nectin cell adhesion molecule 2)
- TOMM40 (translocase of outer mitochondrial membrane 40)
- CR1 (complement C3b/C4b receptor 1 (Knops blood group))
- ABCA7 (ATP binding cassette subfamily A member 7)
- SORL1 (sortilin related receptor 1)
- PTK2B (protein tyrosine kinase 2 beta)
- EPHA1-AS1 (EPHA1 antisense RNA 1)
- CD2AP (CD2 associated protein)
- GAB2 (GRB2 associated binding protein 2)
- MTHFD1L (methylenetetrahydrofolate dehydrogenase (NADP+ dependent) 1 like)
- ZCWPW1 (zinc finger CW-type and PWWP domain containing 1)
- CD33 (CD33 molecule)
- SLC24A4 (solute carrier family 24 member 4)
- FERMT2 (FERM domain containing kindlin 2)
- CELF1 (CUGBP Elav-like family member 1)
- CASS4 (Cas scaffold protein family member 4)
- MEF2C-AS1 (MEF2C antisense RNA 1)
- INPP5D (inositol polyphosphate-5-phosphatase D)
- CLU (clusterin)
- NDUFAF6 (NADH:ubiquinone oxidoreductase complex assembly factor 6)
- CELF2 (CUGBP Elav-like family member 2)
- SPPL2A (signal peptide peptidase like 2A)
- IGH (immunoglobulin heavy locus)
- TRIP4 (thyroid hormone receptor interactor 4)
- AP2A2 (adaptor related protein complex 2 subunit alpha 2)
- SQSTM1 (sequestosome 1)
- LUZP2 (leucine zipper protein 2)
- ATXN7L1 (ataxin 7 like 1)
- MPZL1 (myelin protein zero like 1)
- LOC100996457
- LMOD3 (leiomodin 3)
- CDON (cell adhesion associated, oncogene regulated)
- PCNX1 (pecanex 1)

Link: https://www.ebi.ac.uk/gwas/search?query=Alzheimer's disease (late onset)
